Organism: Homo sapiens
Source: Human Phenotype Ontology gene annotations

Genes with this phenotype in their diseases (24):
- DDX59 (DEAD-box helicase 59): Orofaciodigital syndrome type 5 (ORPHA:2919, occasional)
- DHODH (dihydroorotate dehydrogenase (quinone)): Postaxial acrofacial dysostosis (ORPHA:246, frequent)
- FGF20 (fibroblast growth factor 20): Renal agenesis, bilateral (ORPHA:1848, occasional)
- FGFR1 (fibroblast growth factor receptor 1): Hartsfield syndrome (ORPHA:2117, very frequent)
- GFRA1 (GDNF family receptor alpha 1): Renal agenesis, bilateral (ORPHA:1848, occasional)
- GJA1 (gap junction protein alpha 1): Oculodentodigital dysplasia (ORPHA:2710, occasional)
- GREB1L (GREB1 like retinoic acid receptor coactivator): Renal agenesis, bilateral (ORPHA:1848, occasional)
- HOXD13 (homeobox D13): VACTERL/VATER association (ORPHA:887, occasional)
- IRF6 (interferon regulatory factor 6): Autosomal dominant popliteal pterygium syndrome (ORPHA:1300, frequent); Isolated cleft lip (ORPHA:199302, frequent)
- ITGA8 (integrin subunit alpha 8): Renal agenesis, bilateral (ORPHA:1848, occasional)
- MSX1 (msh homeobox 1): Isolated cleft lip (ORPHA:199302, frequent)
- NBN (nibrin): Nijmegen breakage syndrome (ORPHA:647, occasional)
- NECTIN1 (nectin cell adhesion molecule 1): Isolated cleft lip (ORPHA:199302, frequent)
- PIGN (phosphatidylinositol glycan anchor biosynthesis class N): Fryns syndrome (ORPHA:2059, frequent)
- PPP2R3C (protein phosphatase 2 regulatory subunit B''gamma): XY type gonadal dysgenesis-associated anomalies syndrome (ORPHA:1770, frequent)
- RET (ret proto-oncogene): Renal agenesis, bilateral (ORPHA:1848, occasional)
- RSPO2 (R-spondin 2): Tetraamelia-multiple malformations syndrome (ORPHA:3301, frequent)
- SF3B4 (splicing factor 3b subunit 4): Nager syndrome (ORPHA:245, occasional)
- TAF11 (TATA-box binding protein associated factor 11): Isolated cleft lip (ORPHA:199302, frequent)
- TBX4 (T-box transcription factor 4): Tetraamelia-multiple malformations syndrome (ORPHA:3301, frequent)
- TFAP2A (transcription factor AP-2 alpha): Branchio-oculo-facial syndrome (ORPHA:1297, frequent)
- TP63 (tumor protein p63): Isolated cleft lip (ORPHA:199302, frequent); Ankyloblepharon filiforme adnatum-cleft palate syndrome (ORPHA:1072, occasional)
- WNT3 (Wnt family member 3): Tetraamelia-multiple malformations syndrome (ORPHA:3301, frequent)
- WNT9B (Wnt family member 9B): Renal agenesis, bilateral (ORPHA:1848, occasional)

Further genes annotated to more specific terms (30):
AMOTL1, B3GLCT, CDH1, CHUK, CILK1, DHRS3, DLX4, EXOC3L2, FZD2, GDF11, GLI2, HYAL2, HYLS1, KAT5, KIF7, LRRC7, MAU2, MED12, MED16, MID1, PTBP1, PTCH1, RAB5IF, SIX3, SMAD4,
SMPD4, SPOP, SUMO1, TAPT1, UGGT1

Phenotype: Non-midline cleft of the upper lip
Clefting (gap or groove) of the upper lip affecting the lateral portions of the upper lip rather than the midline/median region.
Identifier: HP:0100335
Synonyms: Paramedian cleft of the upper lip
Parent terms: is a Orofacial cleft; is a Cleft upper lip
Child terms with annotated genes: Unilateral cleft lip (17); Bilateral cleft lip (24)
